GO term: dinucleotide insertion or deletion binding
Species: Saccharomyces cerevisiae S288C
Database: Gene Ontology annotations
Description: Binding to a double-stranded DNA region containing a dinucleotide insertion or deletion.
Identifier: GO:0032139
Parent terms: is a DNA insertion or deletion binding
Aspect: molecular function
Evidence codes: IDA direct assay

Genes annotated directly (2):
- MSH1 (mismatch repair ATPase MSH1): enables, IDA PMID:7961998
- PMS1 (ATP-binding mismatch repair protein): contributes to, IDA PMID:9368761
